Organism: Arabidopsis thaliana
Source: Gene Ontology annotations
Aspect: cellular component
Evidence codes: EXP inferred from experiment; IBA biological aspect of ancestor; IDA direct assay; IEA electronic annotation

Genes annotated directly (8):
- PKT3 (peroxisomal 3-ketoacyl-CoA thiolase 3): located in, EXP PMID:9490742; IEA
- ACBP2 (acyl-CoA binding protein 2): located in, IDA PMID:12650615
- ICL (isocitrate lyase): is active in, IBA | located in, IDA PMID:19246395; IEA
- ACS (acetyl-CoA synthetase): located in, IEA
- MLS (malate synthase): located in, IEA
- GPK1 (glyoxysomal protein kinase 1): located in, IDA PMID:14581625
- MFP2 (multifunctional protein 2): located in, IEA
- ACX4 (acyl-CoA oxidase 4): located in, EXP PMID:10212254; IEA

Further genes annotated to more specific terms (4):
- ABCD1 (peroxisomal ABC transporter 1)
- APX3 (ascorbate peroxidase 3)
- LACS6 (long-chain acyl-CoA synthetase 6)
- PXN (Mitochondrial substrate carrier family protein)

GO term: glyoxysome
A specialized form of peroxisome that contains the enzymes of the glyoxylate pathway. The glyoxysome is found in some plant cells, notably the cells of germinating seeds.
Identifier: GO:0009514
Parent terms: is a peroxisome
Child terms with annotated genes: glyoxysomal membrane (4)
